Organism: Homo sapiens
Source: Enrichr library Rummagene signatures
Set type: gene sets mined from supplementary tables of open-access papers
Resource: https://rummagene.com/

Labelled up (45):
- ARRDC3 (arrestin domain containing 3)
- BCL10 (BCL10 immune signaling adaptor)
- BCL11A (BCL11 transcription factor A)
- BCL6 (BCL6 transcription repressor)
- CDH1 (cadherin 1)
- COL9A3 (collagen type IX alpha 3 chain)
- CPM (carboxypeptidase M)
- CXCL10 (C-X-C motif chemokine ligand 10)
- CXCL13 (C-X-C motif chemokine ligand 13)
- CXCR4 (C-X-C motif chemokine receptor 4)
- ENPP2 (ectonucleotide pyrophosphatase/phosphodiesterase 2)
- FGL2 (fibrinogen like 2)
- FOXP1 (forkhead box P1)
- GABBR1 (gamma-aminobutyric acid type B receptor subunit 1)
- GZMB (granzyme B)
- GZMH (granzyme H)
- IGLL1 (immunoglobulin lambda like polypeptide 1)
- IGLL5 (immunoglobulin lambda like polypeptide 5)
- IL12B (interleukin 12B)
- IL2RA (interleukin 2 receptor subunit alpha)
- LPAR6 (lysophosphatidic acid receptor 6)
- MTSS1 (MTSS I-BAR domain containing 1)
- NEURL3 (neuralized E3 ubiquitin protein ligase 3)
- NLRP2 (NLR family pyrin domain containing 2)
- NLRP7 (NLR family pyrin domain containing 7)
- P2RX5 (purinergic receptor P2X 5)
- PMEPA1 (prostate transmembrane protein, androgen induced 1)
- PTGER4 (prostaglandin E receptor 4)
- PTPRJ (protein tyrosine phosphatase receptor type J)
- PXDN (peroxidasin)
- RALGPS2 (Ral GEF with PH domain and SH3 binding motif 2)
- RNF213 (ring finger protein 213)
- RUNX2 (RUNX family transcription factor 2)
- SATB1 (SATB homeobox 1)
- SGK1 (serum/glucocorticoid regulated kinase 1)
- SLC44A1 (solute carrier family 44 member 1)
- SOCS3 (suppressor of cytokine signaling 3)
- TBC1D9 (TBC1 domain family member 9)
- TENT5C (terminal nucleotidyltransferase 5C)
- TMEM163 (transmembrane protein 163)
- U2AF1 (U2 small nuclear RNA auxiliary factor 1)
- UBD (ubiquitin like modifier D)
- VDR (vitamin D receptor)
- WFDC2 (WAP four-disulfide core domain 2)
- ZCWPW2 (zinc finger CW-type and PWWP domain containing 2)

Set: PMC3723673-2040-2392-4-23-S1.xlsx-Up-regulated 89 Gene symbols-Gene Symbol
Study: PMC3723673
